Disease: nephrotic syndrome type 24
Species: Danio rerio
Database: Alliance of Genome Resources disease annotations
Description: A familial nephrotic syndrome characterized by onset of proteinuria and hypoalbuminemia in early childhood, although onset in the second decade has been reported. that has material basis in homozygous or compound heterozygous mutation in the DAAM2 gene on chromosome 6p21.
Identifier: DOID:0061194
Synonyms: DAAM2-RELATED CONDITION; NPHS24
Parent terms: is a autosomal recessive disease; is a familial nephrotic syndrome
Evidence codes: IEA electronic annotation

Associated genes (1):
- daam2 (dishevelled associated activator of morphogenesis 2): implicated via orthology, IEA based on DAAM2 (Hsa)
